# A-431_cell

Organism: Homo sapiens
Source: Enrichr library Jensen TISSUES
Set type: genes or proteins expressed in a tissue or cell type
Resource: http://tissues.jensenlab.org/

Genes (19):
AKT1 ANXA6 CASP3 CDH1 CDH17 CDKN1A EGFR ERBB2 GRB2 JUN KNG1 PAK2 PIK3C2B PLCG1 RAB11FIP3 SHC1 SRC STAT1 TF
